kidney development (GO:0001822)
Homo sapiens, miEAA, GO Annotations indirect mature

microRNAs (931):
hsa-let-7a-5p, hsa-let-7b-5p, hsa-let-7c-5p, hsa-let-7d-5p, hsa-let-7e-5p, hsa-let-7f-5p, hsa-let-7g-5p, hsa-let-7i-5p, hsa-miR-1-3p, hsa-miR-1-5p, hsa-miR-100-3p, hsa-miR-101-3p, hsa-miR-101-5p, hsa-miR-103a-2-5p, hsa-miR-103a-3p, hsa-miR-106a-3p, hsa-miR-106a-5p, hsa-miR-106b-5p, hsa-miR-107, hsa-miR-10a-3p, hsa-miR-10a-5p, hsa-miR-10b-3p, hsa-miR-10b-5p, hsa-miR-1180-5p, hsa-miR-1182,
hsa-miR-1207-5p, hsa-miR-1208, hsa-miR-122-5p, hsa-miR-1224-3p, hsa-miR-1226-3p, hsa-miR-122b-3p, hsa-miR-1234-3p, hsa-miR-1236-3p, hsa-miR-1238-3p, hsa-miR-1238-5p, hsa-miR-124-3p, hsa-miR-1245a, hsa-miR-1246, hsa-miR-1249-5p, hsa-miR-1250-3p, hsa-miR-1252-3p, hsa-miR-1252-5p, hsa-miR-1256, hsa-miR-125a-3p, hsa-miR-125a-5p, hsa-miR-125b-5p, hsa-miR-126-3p, hsa-miR-126-5p, hsa-miR-1264, hsa-miR-1266-3p,
hsa-miR-127-5p, hsa-miR-1270, hsa-miR-1277-5p, hsa-miR-1278, hsa-miR-128-1-5p, hsa-miR-128-2-5p, hsa-miR-128-3p, hsa-miR-1283, hsa-miR-1285-3p, hsa-miR-129-1-3p, hsa-miR-129-2-3p, hsa-miR-129-5p, hsa-miR-1290, hsa-miR-1292-3p, hsa-miR-1292-5p, hsa-miR-1293, hsa-miR-1295b-5p, hsa-miR-1298-5p, hsa-miR-1301-3p, hsa-miR-1303, hsa-miR-1304-3p, hsa-miR-130a-3p, hsa-miR-130b-5p, hsa-miR-132-3p, hsa-miR-133a-3p,
hsa-miR-133b, hsa-miR-134-3p, hsa-miR-134-5p, hsa-miR-1343-3p, hsa-miR-1343-5p, hsa-miR-135b-5p, hsa-miR-137-3p, hsa-miR-138-2-3p, hsa-miR-138-5p, hsa-miR-139-3p, hsa-miR-140-5p, hsa-miR-141-3p, hsa-miR-141-5p, hsa-miR-142-3p, hsa-miR-142-5p, hsa-miR-143-5p, hsa-miR-145-5p, hsa-miR-146a-3p, hsa-miR-146b-5p, hsa-miR-147a, hsa-miR-148a-3p, hsa-miR-148a-5p, hsa-miR-148b-3p, hsa-miR-150-5p, hsa-miR-152-5p,
hsa-miR-153-5p, hsa-miR-155-3p, hsa-miR-155-5p, hsa-miR-15a-5p, hsa-miR-15b-5p, hsa-miR-16-1-3p, hsa-miR-16-5p, hsa-miR-17-5p, hsa-miR-181a-2-3p, hsa-miR-181a-5p, hsa-miR-181b-5p, hsa-miR-181c-5p, hsa-miR-181d-3p, hsa-miR-182-3p, hsa-miR-1827, hsa-miR-183-5p, hsa-miR-185-5p, hsa-miR-186-3p, hsa-miR-186-5p, hsa-miR-187-5p, hsa-miR-188-3p, hsa-miR-18a-3p, hsa-miR-1909-3p, hsa-miR-1909-5p, hsa-miR-190a-3p,
hsa-miR-1912-3p, hsa-miR-1915-3p, hsa-miR-192-3p, hsa-miR-192-5p, hsa-miR-193a-3p, hsa-miR-193a-5p, hsa-miR-193b-3p, hsa-miR-195-5p, hsa-miR-196a-3p, hsa-miR-197-3p, hsa-miR-1976, hsa-miR-198, hsa-miR-199a-3p, hsa-miR-199a-5p, hsa-miR-199b-5p, hsa-miR-200a-3p, hsa-miR-200a-5p, hsa-miR-200b-3p, hsa-miR-200b-5p, hsa-miR-200c-3p, hsa-miR-202-3p, hsa-miR-202-5p, hsa-miR-203a-3p, hsa-miR-204-3p, hsa-miR-204-5p,
hsa-miR-205-3p, hsa-miR-205-5p, hsa-miR-206, hsa-miR-20a-3p, hsa-miR-20a-5p, hsa-miR-20b-5p, hsa-miR-21-3p, hsa-miR-21-5p, hsa-miR-211-3p, hsa-miR-211-5p, hsa-miR-2114-3p, hsa-miR-2115-5p, hsa-miR-2117, hsa-miR-212-3p, hsa-miR-214-3p, hsa-miR-214-5p, hsa-miR-215-5p, hsa-miR-216a-3p, hsa-miR-216b-5p, hsa-miR-218-1-3p, hsa-miR-218-5p, hsa-miR-219a-5p, hsa-miR-22-3p, hsa-miR-221-3p, hsa-miR-221-5p,
hsa-miR-222-3p, hsa-miR-223-5p, hsa-miR-2276-5p, hsa-miR-2277-3p, hsa-miR-23a-3p, hsa-miR-23a-5p, hsa-miR-23b-5p, hsa-miR-24-3p, hsa-miR-2467-3p, hsa-miR-25-3p, hsa-miR-2681-5p, hsa-miR-26b-5p, hsa-miR-27a-3p, hsa-miR-27b-3p, hsa-miR-296-3p, hsa-miR-296-5p, hsa-miR-297, hsa-miR-299-3p, hsa-miR-29a-3p, hsa-miR-29b-3p, hsa-miR-29c-3p, hsa-miR-29c-5p, hsa-miR-301a-5p, hsa-miR-301b-5p, hsa-miR-302a-3p,
hsa-miR-302b-3p, hsa-miR-302b-5p, hsa-miR-302c-3p, hsa-miR-302c-5p, hsa-miR-302d-3p, hsa-miR-302d-5p, hsa-miR-302e, hsa-miR-3065-5p, hsa-miR-30a-3p, hsa-miR-30b-5p, hsa-miR-30d-3p, hsa-miR-30e-3p, hsa-miR-31-5p, hsa-miR-3117-5p, hsa-miR-3121-5p, hsa-miR-3122, hsa-miR-3123, hsa-miR-3124-3p, hsa-miR-3125, hsa-miR-3126-5p, hsa-miR-3127-5p, hsa-miR-3129-3p, hsa-miR-3133, hsa-miR-3136-5p, hsa-miR-3143,
hsa-miR-3147, hsa-miR-3150a-3p, hsa-miR-3151-5p, hsa-miR-3153, hsa-miR-3154, hsa-miR-3155a, hsa-miR-3155b, hsa-miR-3156-3p, hsa-miR-3156-5p, hsa-miR-3162-3p, hsa-miR-3163, hsa-miR-3167, hsa-miR-3170, hsa-miR-3174, hsa-miR-3175, hsa-miR-3176, hsa-miR-3183, hsa-miR-3184-3p, hsa-miR-3185, hsa-miR-3187-3p, hsa-miR-3187-5p, hsa-miR-3189-5p, hsa-miR-3192-5p, hsa-miR-32-3p, hsa-miR-3200-5p,
hsa-miR-3202, hsa-miR-320a-3p, hsa-miR-320b, hsa-miR-320c, hsa-miR-320d, hsa-miR-320e, hsa-miR-324-3p, hsa-miR-324-5p, hsa-miR-328-5p, hsa-miR-329-3p, hsa-miR-329-5p, hsa-miR-330-3p, hsa-miR-331-3p, hsa-miR-335-5p, hsa-miR-338-3p, hsa-miR-338-5p, hsa-miR-339-5p, hsa-miR-33a-5p, hsa-miR-33b-5p, hsa-miR-340-3p, hsa-miR-342-5p, hsa-miR-345-3p, hsa-miR-345-5p, hsa-miR-34a-5p, hsa-miR-34b-3p,
hsa-miR-3529-3p, hsa-miR-3529-5p, hsa-miR-3606-3p, hsa-miR-3609, hsa-miR-361-5p, hsa-miR-3611, hsa-miR-3612, hsa-miR-3613-3p, hsa-miR-3615, hsa-miR-3619-5p, hsa-miR-362-3p, hsa-miR-362-5p, hsa-miR-3620-3p, hsa-miR-363-5p, hsa-miR-3646, hsa-miR-3650, hsa-miR-3661, hsa-miR-3662, hsa-miR-3663-5p, hsa-miR-3665, hsa-miR-3667-3p, hsa-miR-367-5p, hsa-miR-3679-3p, hsa-miR-3681-3p, hsa-miR-3685,
hsa-miR-369-3p, hsa-miR-3690, hsa-miR-370-3p, hsa-miR-371a-5p, hsa-miR-371b-5p, hsa-miR-372-3p, hsa-miR-372-5p, hsa-miR-373-3p, hsa-miR-373-5p, hsa-miR-374a-5p, hsa-miR-374b-3p, hsa-miR-374b-5p, hsa-miR-374c-3p, hsa-miR-375-3p, hsa-miR-376c-3p, hsa-miR-377-3p, hsa-miR-378a-3p, hsa-miR-378a-5p, hsa-miR-378b, hsa-miR-378c, hsa-miR-378d, hsa-miR-378e, hsa-miR-378f, hsa-miR-378h, hsa-miR-378i,
hsa-miR-379-5p, hsa-miR-383-5p, hsa-miR-384, hsa-miR-3913-5p, hsa-miR-3914, hsa-miR-3916, hsa-miR-3921, hsa-miR-3922-3p, hsa-miR-3924, hsa-miR-3925-5p, hsa-miR-3926, hsa-miR-3927-3p, hsa-miR-3927-5p, hsa-miR-3929, hsa-miR-3940-5p, hsa-miR-3941, hsa-miR-3960, hsa-miR-3973, hsa-miR-3976, hsa-miR-410-3p, hsa-miR-412-3p, hsa-miR-421, hsa-miR-422a, hsa-miR-423-3p, hsa-miR-423-5p,
hsa-miR-424-5p, hsa-miR-4252, hsa-miR-4260, hsa-miR-4263, hsa-miR-4269, hsa-miR-4270, hsa-miR-4272, hsa-miR-4273, hsa-miR-4276, hsa-miR-4278, hsa-miR-4279, hsa-miR-4284, hsa-miR-4287, hsa-miR-4289, hsa-miR-429, hsa-miR-4292, hsa-miR-4300, hsa-miR-4301, hsa-miR-4302, hsa-miR-4306, hsa-miR-4310, hsa-miR-4318, hsa-miR-4319, hsa-miR-4328, hsa-miR-433-3p,
hsa-miR-4421, hsa-miR-4423-5p, hsa-miR-4425, hsa-miR-4426, hsa-miR-4429, hsa-miR-4432, hsa-miR-4433b-5p, hsa-miR-4435, hsa-miR-4436b-3p, hsa-miR-4439, hsa-miR-4441, hsa-miR-4445-3p, hsa-miR-4446-3p, hsa-miR-4446-5p, hsa-miR-4447, hsa-miR-4451, hsa-miR-4455, hsa-miR-4462, hsa-miR-4464, hsa-miR-4467, hsa-miR-4469, hsa-miR-4471, hsa-miR-4472, hsa-miR-4476, hsa-miR-4477a,
hsa-miR-4478, hsa-miR-4480, hsa-miR-4482-3p, hsa-miR-4483, hsa-miR-4486, hsa-miR-4497, hsa-miR-4501, hsa-miR-4507, hsa-miR-450a-1-3p, hsa-miR-450a-2-3p, hsa-miR-4511, hsa-miR-4513, hsa-miR-4514, hsa-miR-451a, hsa-miR-451b, hsa-miR-4524a-5p, hsa-miR-4524b-5p, hsa-miR-4530, hsa-miR-4539, hsa-miR-4632-3p, hsa-miR-4632-5p, hsa-miR-4635, hsa-miR-4637, hsa-miR-4640-5p, hsa-miR-4643,
hsa-miR-4644, hsa-miR-4646-3p, hsa-miR-4646-5p, hsa-miR-4647, hsa-miR-4649-3p, hsa-miR-4649-5p, hsa-miR-4651, hsa-miR-4653-5p, hsa-miR-4656, hsa-miR-4658, hsa-miR-4659a-3p, hsa-miR-4659a-5p, hsa-miR-4659b-3p, hsa-miR-4659b-5p, hsa-miR-466, hsa-miR-4660, hsa-miR-4662b, hsa-miR-4664-5p, hsa-miR-4666a-5p, hsa-miR-4667-5p, hsa-miR-4668-3p, hsa-miR-4668-5p, hsa-miR-4672, hsa-miR-4677-5p, hsa-miR-4680-5p,
hsa-miR-4683, hsa-miR-4684-5p, hsa-miR-4685-3p, hsa-miR-4688, hsa-miR-4690-5p, hsa-miR-4691-5p, hsa-miR-4692, hsa-miR-4694-3p, hsa-miR-4695-3p, hsa-miR-4695-5p, hsa-miR-4698, hsa-miR-4700-5p, hsa-miR-4701-5p, hsa-miR-4704-3p, hsa-miR-4704-5p, hsa-miR-4709-3p, hsa-miR-4711-5p, hsa-miR-4713-5p, hsa-miR-4719, hsa-miR-4721, hsa-miR-4722-5p, hsa-miR-4723-3p, hsa-miR-4723-5p, hsa-miR-4724-5p, hsa-miR-4726-5p,
hsa-miR-4731-5p, hsa-miR-4732-3p, hsa-miR-4733-5p, hsa-miR-4735-5p, hsa-miR-4736, hsa-miR-4742-5p, hsa-miR-4743-5p, hsa-miR-4747-5p, hsa-miR-4748, hsa-miR-4753-3p, hsa-miR-4755-3p, hsa-miR-4755-5p, hsa-miR-4757-5p, hsa-miR-4758-5p, hsa-miR-4760-3p, hsa-miR-4763-3p, hsa-miR-4766-5p, hsa-miR-4768-3p, hsa-miR-4776-3p, hsa-miR-4778-3p, hsa-miR-4779, hsa-miR-4781-3p, hsa-miR-4782-3p, hsa-miR-4787-3p, hsa-miR-4787-5p,
hsa-miR-4789-3p, hsa-miR-4789-5p, hsa-miR-4790-3p, hsa-miR-4793-3p, hsa-miR-4793-5p, hsa-miR-4796-3p, hsa-miR-4797-5p, hsa-miR-4802-5p, hsa-miR-483-5p, hsa-miR-484, hsa-miR-485-5p, hsa-miR-486-3p, hsa-miR-488-3p, hsa-miR-489-3p, hsa-miR-490-3p, hsa-miR-491-5p, hsa-miR-492, hsa-miR-495-3p, hsa-miR-497-5p, hsa-miR-498-5p, hsa-miR-499a-5p, hsa-miR-5002-5p, hsa-miR-5003-3p, hsa-miR-5003-5p, hsa-miR-5006-3p,
hsa-miR-5006-5p, hsa-miR-5007-3p, hsa-miR-5009-5p, hsa-miR-500a-5p, hsa-miR-500b-3p, hsa-miR-500b-5p, hsa-miR-501-5p, hsa-miR-5011-5p, hsa-miR-502-5p, hsa-miR-503-5p, hsa-miR-504-5p, hsa-miR-5047, hsa-miR-505-3p, hsa-miR-506-5p, hsa-miR-508-5p, hsa-miR-5088-5p, hsa-miR-5089-3p, hsa-miR-510-3p, hsa-miR-511-3p, hsa-miR-511-5p, hsa-miR-512-3p, hsa-miR-512-5p, hsa-miR-513a-3p, hsa-miR-513c-3p, hsa-miR-514a-3p,
hsa-miR-514b-3p, hsa-miR-515-5p, hsa-miR-516a-3p, hsa-miR-516b-3p, hsa-miR-517c-3p, hsa-miR-5189-5p, hsa-miR-518a-5p, hsa-miR-5192, hsa-miR-5193, hsa-miR-5196-3p, hsa-miR-5196-5p, hsa-miR-519a-3p, hsa-miR-519b-3p, hsa-miR-519d-3p, hsa-miR-519d-5p, hsa-miR-519e-5p, hsa-miR-520a-3p, hsa-miR-520b-3p, hsa-miR-520c-3p, hsa-miR-520d-3p, hsa-miR-520e-3p, hsa-miR-520g-3p, hsa-miR-520h, hsa-miR-526b-3p, hsa-miR-527,
hsa-miR-532-3p, hsa-miR-541-3p, hsa-miR-548a-5p, hsa-miR-548aa, hsa-miR-548ab, hsa-miR-548ac, hsa-miR-548ad-5p, hsa-miR-548ae-5p, hsa-miR-548ah-5p, hsa-miR-548ak, hsa-miR-548al, hsa-miR-548am-5p, hsa-miR-548an, hsa-miR-548ap-3p, hsa-miR-548ap-5p, hsa-miR-548aq-5p, hsa-miR-548ar-5p, hsa-miR-548as-3p, hsa-miR-548as-5p, hsa-miR-548at-5p, hsa-miR-548au-5p, hsa-miR-548av-5p, hsa-miR-548ay-5p, hsa-miR-548az-5p, hsa-miR-548b-3p,
hsa-miR-548b-5p, hsa-miR-548bb-3p, hsa-miR-548bb-5p, hsa-miR-548c-3p, hsa-miR-548c-5p, hsa-miR-548d-3p, hsa-miR-548d-5p, hsa-miR-548e-5p, hsa-miR-548h-3p, hsa-miR-548h-5p, hsa-miR-548i, hsa-miR-548j-5p, hsa-miR-548k, hsa-miR-548n, hsa-miR-548o-5p, hsa-miR-548s, hsa-miR-548t-3p, hsa-miR-548t-5p, hsa-miR-548u, hsa-miR-548v, hsa-miR-548w, hsa-miR-548y, hsa-miR-548z, hsa-miR-552-3p, hsa-miR-552-5p,
hsa-miR-5572, hsa-miR-558, hsa-miR-5581-3p, hsa-miR-5583-5p, hsa-miR-5585-3p, hsa-miR-5586-3p, hsa-miR-5589-3p, hsa-miR-5589-5p, hsa-miR-559, hsa-miR-5590-5p, hsa-miR-5591-5p, hsa-miR-561-3p, hsa-miR-567, hsa-miR-568, hsa-miR-5682, hsa-miR-5688, hsa-miR-5692a, hsa-miR-5692b, hsa-miR-5692c, hsa-miR-5693, hsa-miR-5694, hsa-miR-5695, hsa-miR-5698, hsa-miR-5699-3p, hsa-miR-574-5p,
hsa-miR-576-5p, hsa-miR-580-5p, hsa-miR-588, hsa-miR-597-3p, hsa-miR-598-5p, hsa-miR-600, hsa-miR-603, hsa-miR-605-3p, hsa-miR-605-5p, hsa-miR-607, hsa-miR-608, hsa-miR-6085, hsa-miR-6090, hsa-miR-612, hsa-miR-6124, hsa-miR-6131, hsa-miR-6132, hsa-miR-6134, hsa-miR-615-3p, hsa-miR-616-5p, hsa-miR-6165, hsa-miR-619-3p, hsa-miR-620, hsa-miR-622, hsa-miR-623,
hsa-miR-627-3p, hsa-miR-628-5p, hsa-miR-629-3p, hsa-miR-629-5p, hsa-miR-631, hsa-miR-639, hsa-miR-640, hsa-miR-642a-5p, hsa-miR-646, hsa-miR-6499-3p, hsa-miR-6499-5p, hsa-miR-650, hsa-miR-6501-5p, hsa-miR-6507-3p, hsa-miR-6508-3p, hsa-miR-6510-5p, hsa-miR-6511b-5p, hsa-miR-6512-3p, hsa-miR-6513-3p, hsa-miR-6513-5p, hsa-miR-6514-3p, hsa-miR-6515-5p, hsa-miR-6516-5p, hsa-miR-654-5p, hsa-miR-659-3p,
hsa-miR-660-3p, hsa-miR-661, hsa-miR-664b-5p, hsa-miR-665, hsa-miR-670-3p, hsa-miR-670-5p, hsa-miR-6715b-3p, hsa-miR-6715b-5p, hsa-miR-6720-5p, hsa-miR-6721-5p, hsa-miR-6722-3p, hsa-miR-6724-5p, hsa-miR-6726-5p, hsa-miR-6728-3p, hsa-miR-6729-5p, hsa-miR-6730-3p, hsa-miR-6731-5p, hsa-miR-6732-3p, hsa-miR-6733-3p, hsa-miR-6733-5p, hsa-miR-6734-3p, hsa-miR-6735-3p, hsa-miR-6735-5p, hsa-miR-6736-3p, hsa-miR-6737-5p,
hsa-miR-6739-3p, hsa-miR-6739-5p, hsa-miR-6740-3p, hsa-miR-6740-5p, hsa-miR-6742-3p, hsa-miR-6742-5p, hsa-miR-6743-5p, hsa-miR-6744-3p, hsa-miR-6745, hsa-miR-6747-5p, hsa-miR-6748-5p, hsa-miR-6749-3p, hsa-miR-675-3p, hsa-miR-6752-5p, hsa-miR-6754-5p, hsa-miR-6756-5p, hsa-miR-6757-3p, hsa-miR-6757-5p, hsa-miR-6758-3p, hsa-miR-6758-5p, hsa-miR-6759-5p, hsa-miR-6760-3p, hsa-miR-6761-5p, hsa-miR-6763-5p, hsa-miR-6764-5p,
hsa-miR-6766-3p, hsa-miR-6766-5p, hsa-miR-6768-5p, hsa-miR-6769a-5p, hsa-miR-6769b-3p, hsa-miR-6769b-5p, hsa-miR-6770-3p, hsa-miR-6773-5p, hsa-miR-6776-5p, hsa-miR-6777-3p, hsa-miR-6778-3p, hsa-miR-6780a-3p, hsa-miR-6781-5p, hsa-miR-6783-3p, hsa-miR-6783-5p, hsa-miR-6789-5p, hsa-miR-6790-3p, hsa-miR-6790-5p, hsa-miR-6791-5p, hsa-miR-6792-3p, hsa-miR-6793-3p, hsa-miR-6793-5p, hsa-miR-6795-3p, hsa-miR-6795-5p, hsa-miR-6796-5p,
hsa-miR-6797-5p, hsa-miR-6808-5p, hsa-miR-6809-5p, hsa-miR-6811-3p, hsa-miR-6811-5p, hsa-miR-6812-5p, hsa-miR-6813-5p, hsa-miR-6814-3p, hsa-miR-6814-5p, hsa-miR-6817-3p, hsa-miR-6819-5p, hsa-miR-6820-5p, hsa-miR-6821-3p, hsa-miR-6824-5p, hsa-miR-6825-5p, hsa-miR-6826-3p, hsa-miR-6827-3p, hsa-miR-6827-5p, hsa-miR-6830-5p, hsa-miR-6831-5p, hsa-miR-6832-3p, hsa-miR-6832-5p, hsa-miR-6835-3p, hsa-miR-6836-5p, hsa-miR-6838-5p,
hsa-miR-6839-3p, hsa-miR-6840-3p, hsa-miR-6842-5p, hsa-miR-6843-3p, hsa-miR-6844, hsa-miR-6845-3p, hsa-miR-6847-3p, hsa-miR-6848-3p, hsa-miR-6849-3p, hsa-miR-6852-5p, hsa-miR-6855-3p, hsa-miR-6855-5p, hsa-miR-6856-5p, hsa-miR-6857-3p, hsa-miR-6859-5p, hsa-miR-6860, hsa-miR-6864-5p, hsa-miR-6867-3p, hsa-miR-6867-5p, hsa-miR-6870-3p, hsa-miR-6870-5p, hsa-miR-6871-3p, hsa-miR-6872-5p, hsa-miR-6873-3p, hsa-miR-6873-5p,
hsa-miR-6875-3p, hsa-miR-6875-5p, hsa-miR-6876-5p, hsa-miR-6878-3p, hsa-miR-6879-5p, hsa-miR-6880-5p, hsa-miR-6881-3p, hsa-miR-6882-5p, hsa-miR-6884-5p, hsa-miR-6885-5p, hsa-miR-6887-3p, hsa-miR-6887-5p, hsa-miR-6888-3p, hsa-miR-6892-3p, hsa-miR-6893-3p, hsa-miR-6893-5p, hsa-miR-6895-3p, hsa-miR-6895-5p, hsa-miR-7-1-3p, hsa-miR-7-2-3p, hsa-miR-7-5p, hsa-miR-7106-5p, hsa-miR-7107-5p, hsa-miR-7109-5p, hsa-miR-711,
hsa-miR-7110-3p, hsa-miR-7110-5p, hsa-miR-7111-3p, hsa-miR-7111-5p, hsa-miR-7112-3p, hsa-miR-7113-3p, hsa-miR-7114-3p, hsa-miR-7151-3p, hsa-miR-7152-5p, hsa-miR-7154-5p, hsa-miR-7156-3p, hsa-miR-7156-5p, hsa-miR-7157-5p, hsa-miR-7158-3p, hsa-miR-7159-3p, hsa-miR-7159-5p, hsa-miR-7160-5p, hsa-miR-7161-5p, hsa-miR-7162-5p, hsa-miR-718, hsa-miR-744-3p, hsa-miR-744-5p, hsa-miR-7515, hsa-miR-759, hsa-miR-760,
hsa-miR-761, hsa-miR-765, hsa-miR-766-3p, hsa-miR-769-5p, hsa-miR-7703, hsa-miR-7843-5p, hsa-miR-7845-5p, hsa-miR-7851-3p, hsa-miR-7856-5p, hsa-miR-7977, hsa-miR-8054, hsa-miR-8058, hsa-miR-8059, hsa-miR-8060, hsa-miR-8063, hsa-miR-8065, hsa-miR-8068, hsa-miR-8070, hsa-miR-8072, hsa-miR-8073, hsa-miR-8075, hsa-miR-8079, hsa-miR-8081, hsa-miR-8083, hsa-miR-8084,
hsa-miR-8085, hsa-miR-8087, hsa-miR-8089, hsa-miR-8485, hsa-miR-873-5p, hsa-miR-876-5p, hsa-miR-877-3p, hsa-miR-877-5p, hsa-miR-885-3p, hsa-miR-885-5p, hsa-miR-887-5p, hsa-miR-888-3p, hsa-miR-888-5p, hsa-miR-889-3p, hsa-miR-891b, hsa-miR-9-5p, hsa-miR-920, hsa-miR-92a-2-5p, hsa-miR-92a-3p, hsa-miR-92b-3p, hsa-miR-93-3p, hsa-miR-93-5p, hsa-miR-939-3p, hsa-miR-939-5p, hsa-miR-940,
hsa-miR-942-3p, hsa-miR-943, hsa-miR-95-5p, hsa-miR-9500, hsa-miR-98-5p, hsa-miR-99a-5p
